Gene set: ADAP1
Species: Homo sapiens
Database: Harmonizome dataset Pathway Commons Protein-Protein Interactions
Description: ArfGAP with dual PH domains 1.  (NCBI Entrez Gene Database, 11033)
Link: http://www.ncbi.nlm.nih.gov/gene/11033
Set type: interacting protein
Association: protein-protein associations from low-throughput or high-throughput protein-protein interaction data
Measurement: association by data aggregation

Genes (255):
ACADVL, ACBD5, ACP1, ACSL3, ACSL5, ACTB, ADD1, ADD3, AGPS, AHNAK, AIP, AKT1, ALDH1B1, ANP32A, AP1B1, AP2B1, AP3B2, AP3S1, ARCN1, ARF3, ARF4, ARF5, ARF6, ARHGAP1, ARHGAP8,
ARL1, ATP1A1, B3GAT3, BZW1, BZW2, CAPZA1, CAPZB, CD9, CDH1, CDK1, CFL1, CHMP2A, CHMP4B, CLIC1, CLTC, CNN2, CNOT9, COPA, COPB1, COPB2, CPT1A, CSE1L, CSNK1A1, CTNNB1, CTNND1,
CUL3, CYFIP1, CYTH1, CYTH2, CYTH3, DIAPH1, DNM2, DRG1, DSTN, DTYMK, DUSP23, DYNC1H1, DYNC1I2, DYNC1LI2, ECPAS, EFNA1, EHD1, EHD4, EPB41L2, EPCAM, EPHA2, ERAP1, ESR1, ESYT1, ETHE1,
FANCI, FAR2, FASN, FDFT1, FNTA, G3BP1, G6PD, GAB1, GAB2, GADD45A, GAPDH, GCN1, GNB1, GNG2, GNPAT, GRAP2, GRB2, GSK3B, HADHA, HADHB, HLA-A, HLA-B, HLA-H, HRAS, HSD17B4,
HSDL2, IL2, IL2RA, IL2RB, IL2RG, IQGAP1, ITGA6, ITGB1, ITGB4, JAK1, JAK3, KIF13A, KIF13B, KIF5B, KPNB1, KRAS, LAT, LBR, LCK, LCP2, LDHA, LGALS3, LGALS4, LLGL2, LRPPRC,
LRRC59, MAPK1, MARCKSL1, MX1, MYH14, MYH9, MYO18A, MYO1E, NAA15, NACA, NHERF1, NHERF2, NIPSNAP1, NIPSNAP2, NRAS, NSDHL, NSF, NTPCR, NUCLEOLIN, NUDT4, PDGFB, PDGFRB, PDS5A, PDZD8, PELP1,
PFKL, PFKP, PGAM1, PHB1, PHGDH, PHLDB1, PIGS, PIK3CA, PIK3CB, PIK3CG, PIK3R1, PIK3R6, PITPNB, PKM, PKN2, PLEK2, PLLP, PLS1, POTEE, PPP1CA, PRKCA, PRKCE, PRKCI, PRKCZ, PRKD1,
PSME3, PTEN, PTGES2, PTPN11, PTPN9, PURA, RAB11A, RAB6A, RABL6, RAC2, RALA, RALB, RAN, RANBP1, RANBP9, REPS1, RHEB, RPN1, RPN2, RPS9, RRAS, SAR1A, SARNP, SCCPDH, SCP2,
SEC22B, SEPTIN11, SEPTIN2, SEPTIN7, SEPTIN9, SF3A3, SFXN1, SGPL1, SHC1, SLC25A1, SLC25A24, SLC25A3, SLC25A5, SNAPIN, SNX5, SOS1, SPTAN1, SPTBN1, SQOR, SRC, SRP54, SRP72, SRP9, SRPK1, SRPK2,
SRSF2, SSRP1, STARD10, STXBP5, SUB1, SUPV3L1, TAGLN2, TBC1D4, TFRC, TLN1, TMEM109, TMEM33, TMOD2, TMOD3, TPD52, TPD52L2, TPM3, TRIM28, TSPAN8, TTC39B, UBC, UBE2N, UCK2, VAV1, VPS51,
VSNL1, VTA1, XPO1, XPO7, ZC3H15
